Organism: Homo sapiens
Source: ChEA3 tissue library, all tissues
Content: genes co-expressed with the factor in samples of this tissue

Co-expressed genes (300):
OR2A42, HNRNPA1P20, RP11-805F19.4, CCNL2P1, TMEM72, PDCL2, RP11-576N17.3, CTC-534B23.1, RP11-284B18.3, ONECUT2, TBC1D23, FAM197Y2, BCL2L10, TBC1D8B, TCF7L2, EBLN1, NPBWR1, ZNF100, RP3-454G6.2, GOLGA8DP, KPNA7, OOEP, BOD1, GFY, LHX9,
GLULP4, BTG4, AC097721.1, NCAPD2P1, TUBB8P4, HSF2BP, OOSP1, TECTA, GTF2A1L, CTC-512J12.7, SKP2, MANSC1, PGPEP1, FAM220A, OOSP2, ZNF840P, WEE2, NLRP9, RP11-5A11.1, DPPA3, REC114, EZHIP, MAPK6P4, CCL16, TUBB8P7,
SAG, RP11-79D8.2, ABHD14A-ACY1, RUNX1T1, ACCSL, XKR4, RP1-253B10.1, H1-8, PTTG1, GDF9, CFAP58, TRIM77, KPNA5, ARMC2, TUBBP5, TUBB7P, C11orf40, AC010091.1, MFAP3, NLRP4, MAB21L1, MKRN6P, NLRP11, VN1R7P, SOHLH2,
CFAP96, ACTL8, BRD7P4, OR2A1, DPPA5, RP11-1166P10.1, CNBD1, NLRP13, OR8G5, CCDC122, ZAR1, RP11-1060J15.5, FAM90A25P, SBSPON, OTX2, ERLEC1P1, UBE2V2P3, THSD7A, MGAT4D, TUBB8, PAIP1, RP11-189G24.2, GOSR1, RP4-809F18.1, HERC2P5,
CYSLTR1, FIGLA, NANOS1, ADAMTS4, CCNB3, ZC2HC1B, AGGF1P10, OFCC1, SLC35D3, HERC2P8, H1-1, ADAD1, GNA14, DCX, TPRXL, ESCO2, SLC6A5, FAM197Y8, CH507-42P11.2, DPPA3P2, UNC13C, RP11-10G12.2, TEX14BP, GPR155, PTDSS1,
RP11-727A23.1, SH2D4A, ZNF215, FBXL20, NUCKS1P1, PABPN1L, DLGAP5, SINHCAFP1, DNAAF10, AC021876.4, HMGN2P4, CICP22, FAM13A, NBPF5P, DMRTB1, AC112497.1, ARB2BP, BCLAF3, PCDH11X, DCDC2, DEPDC7, RIIAD1, UBE2Q2, CTD-2006C1.10, SETP4,
LETMD1, RP11-208P4.1, GOLGA8EP, NFRKB, TEN1-CDK3, PCBD2, GEMIN6, AC226119.4, ZFPM2, KIAA1328, HNRNPA1P8, RP11-603K19.1, AURKC, SPIB, GEMIN5, PROSER1, TUBB8P9, ABCC6P1, GABRR3, LRCH3, PHEX, MSRA, DNMT1, ZNF814, BRD3,
ZAR1L, PBX4, ACTG1P18, IQUB, LSM6P2, OBSCN-AS1, CLPP, TENT4A, PXMP4, ZNF506, POLR3K, MTCO3P11, TUBB8B, EBF1, MTND6P21, SLC25A16, EIF4E1B, RNF38, HYLS1, RNF115, SUCLA2P3, BTBD9, SPDL1, SMG1P6, NCAM1,
RP11-383G6.4, RP11-321E2.2, ASS1P11, RP11-409K15.1, MTATP6P11, RP11-106D4.3, NEFMP1, ZKSCAN3, NBPF6, NR2F1, SENP7, ZP4, CTD-2542C24.2, CES5AP1, FAM228A, NSMCE4A, NEDD4, PDE6C, YIPF4, TCAF2, C15orf40, KDM1B, ZNF587, PARL, AC021016.7,
SRGAP3, RP11-495P10.10, CIAPIN1P, STAG3, CATSPERB, RP11-456P18.2, ADAMTSL3, SUPT20HL2, KLHL33, UBR2, ZSWIM3, IPO8, CEP164, SPATA32, HPF1, SBF2, PCP4L1, RGS2, BEND7, ALG1L15P, DDX50P1, ZNF155, ZNF527, PKD1L3, KHDC3L,
TNRC6C, NAALADL2, B3GNT2, PGCKA1, HSP90AB7P, TUT4, PCNA, MTMR9, ZNF26, SPDYC, RIPPLY1, CDK7, MRPS33, HENMT1, NAA11, AC008155.1, RP11-54D18.2, SMU1, CYP2G1P, TUBB8P6, HRH4, RBM46, TNFSF12-TNFSF13, ZSWIM7, EXOC3L4,
HMGN1P35, SAXO1, ARL14EPL, SIPA1L1, AMOT, C6orf52, NOL9, SOX4, ZBTB8B, RP11-59H7.1, ZNF445, KIF4B, RP11-529J17.3, SLC5A11, NUTM2B, BPGM, MCHR2, MICAL2, KAT7, CTD-2325K12.1, SERTAD4, RP11-1029F8.1, NBEAP3, NLRP5, AC098614.2

Transcription factor: TFAP2D (transcription factor AP-2 delta)
